Organism: Candida albicans SC5314
Source: Candida Genome Database phenotype annotations

Genes whose perturbation gives this phenotype (10):
- BRG1 (GATA-type transcription factor BRG1): reduction of function, heterozygous diploid, classical genetics, mutant forms no hyphal cells during colonization of the mammalian gut PMID:38091321
- CAALFM_C103750WA (uncharacterized protein): null, homozygous diploid, classical genetics, four day longer survival after infection than with wt strain PMID:38786671
- CSC25 (Ras family guanine nucleotide exchange factor): null, homozygous diploid, classical genetics, increased virulence toward HeLa cells but decreased virulence toward oral epithelial cells PMID:36836315
- EFG1 (KilA-N domain-containing central transcriptional regulator EFG1): null, homozygous diploid, classical genetics, mutant outcompetes WT in the absence of antibiotics, but not the presence PMID:38448595; null, homozygous diploid, classical genetics, reconstituted human intestinal epithelium, Caco-2 cells, decreased migration across cell monolayer PMID:10865906; reduction of function, homozygous diploid, classical genetics, forms no hyphal cells during colonization of the mammalian gut PMID:38091321
- FLO8 (Flo8p): null, homozygous diploid, classical genetics, mutant outcompetes WT in the absence of antibiotics, but not the presence PMID:38448595
- NRG1 (Nrg1p): repressible, heterozygous diploid, classical genetics, infection with strain containing tetracycline-regulated tetNRG1 construct (no drug, yeast-form cells PMID:19144791; null, homozygous diploid, classical genetics, mutant outcompetes WT in the absence of antibiotics, but not the presence PMID:38448595; null, homozygous diploid, classical genetics, 60 ug/ml EVs, mutant does not show reduced virulence after pretreatment with extracellular vesicles PMID:41516377
- PRA1 (Pra1p): null, homozygous diploid, classical genetics, unlike WT, mutant can colonize the murine vagina without provoking inflammation PMID:38055800
- TCA17: null, homozygous diploid, classical genetics, fails to kill human vaginal keratinocyte (VK-2) cells PMID:37222596
- URA3 (orotidine-5'-phosphate decarboxylase): misexpression, unknown ploidy, classical genetics, variable expression due to the use of the ura-blaster gene disruption technique affects virulence in PMID:9784536; null, homozygous diploid, classical genetics, reconstituted human intestinal epithelium, Caco-2 cells, abolished migration across cell monolayer in absence of exogenous uridine PMID:10865906
- VIP1: null, homozygous diploid, classical genetics PMID:33085539

Phenotype: virulence: abnormal
The ability to cause disease in another organism.
